Phenotype: Reduced number of intrahepatic bile ducts
Species: Homo sapiens
Database: Human Phenotype Ontology gene annotations
Description: The presence of reduced numbers of intrahepatic bile duct than normal.
Identifier: HP:0006571
Synonyms: Hepatic ductopenia
Parent terms: is a Abnormal intrahepatic bile duct morphology

Genes with this phenotype in their diseases (5):
- PEX14 (peroxisomal biogenesis factor 14): peroxisome biogenesis disorder 13A (Zellweger) (OMIM:614887, 1/1)
- TMEM67 (transmembrane protein 67): Senior-Boichis syndrome (ORPHA:84081, frequent)
- DCDC2 (doublecortin domain containing 2): Senior-Boichis syndrome (ORPHA:84081, frequent)
- JAG1 (jagged canonical Notch ligand 1): Alagille syndrome due to a JAG1 point mutation (OMIM:118450, 4/4)
- LMBRD1 (LMBR1 domain containing 1): Methylmalonic acidemia with homocystinuria type cblF (ORPHA:79284, occasional)
